iron-responsive element binding
Macaca mulatta, Gene Ontology annotations

Binding to an iron-responsive element, a regulatory sequence found in the 5'- and 3'-untranslated regions of mRNAs encoding many iron-binding proteins.

Identifier: GO:0030350
Synonyms: IRE binding
Parent terms: is a mRNA binding
Aspect: molecular function
Evidence codes: IBA biological aspect of ancestor; IEA electronic annotation

Genes annotated directly (2):
- ACO1 (aconitase 1): enables, IBA; IEA
- IREB2 (iron responsive element binding protein 2): enables, IEA; IBA
